# poly-N-acetyllactosamine biosynthetic process

Organism: Mus musculus
Source: Gene Ontology annotations
Aspect: biological process
Evidence codes: IBA biological aspect of ancestor; IEA electronic annotation; IMP mutant phenotype; ISO sequence orthology; ISS sequence or structural similarity

The chemical reactions and pathways resulting in the formation of poly-N-acetyllactosamine, a carbohydrate composed of N-acetyllactosamine repeats (Gal-beta-1,4-GlcNAc-beta-1,3)n.

Genes annotated directly (3):
- B3gnt6 (UDP-GlcNAc:betaGal beta-1,3-N-acetylglucosaminyltransferase 6): involved in, IBA
- B3gnt9 (UDP-GlcNAc:betaGal beta-1,3-N-acetylglucosaminyltransferase 9): involved in, IBA
- B4galt5 (UDP-Gal:betaGlcNAc beta 1,4-galactosyltransferase, polypeptide 5): acts upstream of or within, IMP PMID:20417617

Genes annotated directly: involved in, ISS; IBA; IEA; ISO (4):
- B3gnt2 (UDP-GlcNAc:betaGal beta-1,3-N-acetylglucosaminyltransferase 2)
- B3gnt3 (UDP-GlcNAc:betaGal beta-1,3-N-acetylglucosaminyltransferase 3)
- B3gnt4 (UDP-GlcNAc:betaGal beta-1,3-N-acetylglucosaminyltransferase 4)
- B3gnt8 (UDP-GlcNAc:betaGal beta-1,3-N-acetylglucosaminyltransferase 8)

Shown not to apply (1):
- B4gat1 (beta-1,4-glucuronyltransferase 1): involved in, ISS

Identifier: GO:0030311
Synonyms: poly-N-acetyllactosamine anabolism; poly-N-acetyllactosamine biosynthesis; poly-N-acetyllactosamine formation; poly-N-acetyllactosamine synthesis
Parent terms: is a aminoglycan biosynthetic process; is a poly-N-acetyllactosamine metabolic process
